Organism: Homo sapiens
Source: Human Protein Atlas (part 1 of 2)

Genes (1070):
- SHC1 (SHC adaptor protein 1): (tissue enriched, 13633356.2 Intensity)
- PGLYRP1: (tissue enriched, 13106500.7 Intensity)
- HIRIP3: (tissue enriched, 2644477.7 Intensity)
- SETD2: (group enriched, 1005156.8 Intensity)
- BICRAL: (tissue enriched, 549855.9 Intensity)
- CBFB: (group enriched, 3214508.3 Intensity)
- NCAPD2: (tissue enriched, 5439879.8 Intensity)
- STARD9: (group enriched, 2644977.9 Intensity)
- BMS1: (group enriched, 4950537.3 Intensity)
- KLF13: (tissue enriched, 139229.2 Intensity)
- CETP: (group enriched, 181247.7 Intensity)
- PRPF3: (tissue enhanced, 18764480.8 Intensity)
- L3MBTL2: (group enriched, 16702.2 Intensity)
- NCF2: (tissue enhanced, 23560008.2 Intensity)
- ACRBP: (tissue enriched, 33998.6 Intensity)
- POLB: (tissue enriched, 13278269.9 Intensity)
- SSR2: (group enriched, 473284.5 Intensity)
- C2CD4D: (tissue enriched, 48619.1 Intensity)
- LIPE: (tissue enhanced, 36582997.3 Intensity)
- SMN2: (tissue enhanced, 6171096.4 Intensity)
- TADA3: (group enriched, 2981039.9 Intensity)
- NSMCE4A: (tissue enhanced, 2297486.8 Intensity)
- HMOX1: (group enriched, 98543371.1 Intensity)
- CORO7: (group enriched, 57835467.0 Intensity)
- ALOX15: (tissue enhanced, 12785255.6 Intensity)
- DHRS7B: (tissue enhanced, 14634249.3 Intensity)
- RAB24: (tissue enhanced, 13534485.4 Intensity)
- OSBP2: (group enriched, 1064089.4 Intensity)
- GMIP: (group enriched, 3533899.4 Intensity)
- TOR1A: (tissue enhanced, 5971401.3 Intensity)
- UBASH3A: (tissue enriched, 2956428.1 Intensity)
- SLC4A1: (tissue enhanced, 1756142829.9 Intensity)
- CLC: (tissue enriched, 164725669.5 Intensity)
- TANK (TRAF family member associated NFKB activator): (tissue enriched, 6290038.3 Intensity)
- SPART: (tissue enhanced, 17887376.3 Intensity)
- STIL: (tissue enriched, 6835978.5 Intensity)
- STXBP5L: (tissue enhanced, 3325056.1 Intensity)
- RBM39: (tissue enhanced, 43597416.2 Intensity)
- SLC35F6: (tissue enhanced, 1342609.8 Intensity)
- PPBP: (group enriched, 172757377.0 Intensity)
- NOL11: (tissue enriched, 1512393.7 Intensity)
- HEMK2: (tissue enhanced, 862642.0 Intensity)
- CHI3L1: (tissue enriched, 76985208.5 Intensity)
- RAB44: (tissue enriched, 51863192.5 Intensity)
- METTL9 (methyltransferase 9, His-X-His N1(pi)-histidine): (group enriched, 531974.4 Intensity)
- FPR2: (tissue enriched, 6528161.7 Intensity)
- ICAM2: (group enriched, 1685556.4 Intensity)
- KLHDC4: (group enriched, 3499240.3 Intensity)
- PDCL: (tissue enhanced, 2201958.6 Intensity)
- CETN3: (tissue enhanced, 364787.5 Intensity)
- EBF3: (tissue enriched, 1909740.1 Intensity)
- PSRC1: (group enriched, 2070945.4 Intensity)
- DCK: (group enriched, 13927158.0 Intensity)
- ORC1: (tissue enriched, 18156.9 Intensity)
- RAB31: (tissue enhanced, 42653448.4 Intensity)
- PIP5K1B: (group enriched, 9949.1 Intensity)
- PRG2: (group enriched, 190193335.9 Intensity)
- U2AF2: (tissue enhanced, 94607859.6 Intensity)
- CDC23: (group enriched, 741465.7 Intensity)
- ARHGAP25: (group enriched, 47707139.4 Intensity)
- LAIR1 (leukocyte associated immunoglobulin like receptor 1): (group enriched, 7663812.1 Intensity)
- FBXO30: (group enriched, 4755385.0 Intensity)
- HMBS: (tissue enriched, 118477918.3 Intensity)
- CEP72: (group enriched, 17096740.7 Intensity)
- TRAF6: (group enriched, 975754.4 Intensity)
- APOC1: (tissue enhanced, 229157853.0 Intensity)
- USP1: (tissue enriched, 5290.6 Intensity)
- CST7: (group enriched, 1909399.7 Intensity)
- CRYBB1: (tissue enriched, 20370598.3 Intensity)
- ISG20: (group enriched, 4547507.8 Intensity)
- SPAG7: (group enriched, 5902499.4 Intensity)
- PIEZO1: (tissue enhanced, 3776564.8 Intensity)
- NCAPH (non-SMC condensin I complex subunit H): (group enriched, 143492.4 Intensity)
- FNTB: (tissue enhanced, 6008683.4 Intensity)
- ZNHIT3 (zinc finger HIT-type containing 3): (group enriched, 5507.1 Intensity)
- HYDIN: (group enriched, 4344167.9 Intensity)
- DEFA4: (tissue enriched, 872690.7 Intensity)
- TMCC2: (tissue enriched, 7019248.2 Intensity)
- DDX41: (group enriched, 5688426.0 Intensity)
- DNMBP: (tissue enhanced, 926086.8 Intensity)
- MPHOSPH6: (tissue enriched, 21086444.9 Intensity)
- EXOSC10: (tissue enhanced, 8219097.4 Intensity)
- ANKRD28: (tissue enhanced, 11108008.5 Intensity)
- CD200R1: (group enriched, 205809.3 Intensity)
- HAUS2: (tissue enriched, 497571.6 Intensity)
- CEBPB: (group enriched, 2387403.4 Intensity)
- ARID1A: (group enriched, 11438096.7 Intensity)
- ZBTB35: (group enriched, 359486.4 Intensity)
- SLU7: (tissue enriched, 3687344.6 Intensity)
- THG1L: (tissue enriched, 1001690.2 Intensity)
- BIN2: (tissue enhanced, 17350876.5 Intensity)
- GNGT2: (tissue enriched, 660461.8 Intensity)
- PLXNB1: (group enriched, 3625160.3 Intensity)
- KIF20A: (tissue enriched, 61274.8 Intensity)
- DDX55: (group enriched, 331025.7 Intensity)
- DDX50: (group enriched, 15244425.0 Intensity)
- MRPL28: (group enriched, 960928.8 Intensity)
- CEBPA: (group enriched, 2798006.7 Intensity)
- ABHD17B: (tissue enhanced, 1803974.1 Intensity)
- OTUD4: (tissue enriched, 2330457.9 Intensity)
- VTI1A: (tissue enhanced, 9053711.7 Intensity)
- NOAZFP: (tissue enhanced, 771573.6 Intensity)
- TRIM65: (tissue enhanced, 1585854.1 Intensity)
- ATAD2: (tissue enriched, 3148044.2 Intensity)
- TMEM14C: (tissue enhanced, 1192228.0 Intensity)
- ZWILCH (zwilch kinetochore protein): (group enriched, 172814.8 Intensity)
- RBPJ: (group enriched, 1570341.3 Intensity)
- LCP1: (group enriched, 609553260.8 Intensity)
- NSD2: (tissue enriched, 33382.7 Intensity)
- CAMP: (tissue enriched, 440466595.0 Intensity)
- YRDC: (tissue enriched, 7860938.5 Intensity)
- SFXN4: (tissue enriched, 18412087.1 Intensity)
- HBG2: (tissue enhanced, 2664513533.4 Intensity)
- UTP25: (tissue enhanced, 312914.3 Intensity)
- SIGLEC7: (group enriched, 1182957.8 Intensity)
- FRMD4A: (tissue enhanced, 1783574.7 Intensity)
- CELSR3: (group enriched, 233676.8 Intensity)
- SLA2 (Src like adaptor 2): (group enriched, 107818.9 Intensity)
- CDK12: (group enriched, 520046.1 Intensity)
- SDE2: (group enriched, 793147.2 Intensity)
- MAF1: (group enriched, 34615.2 Intensity)
- FBXO28 (F-box protein 28): (group enriched, 52644.6 Intensity)
- ATF6B: (tissue enriched, 730436.7 Intensity)
- CLCN4: (group enriched, 2732242.3 Intensity)
- ASAP2: (tissue enhanced, 4443282.3 Intensity)
- CARD6: (group enriched, 94866.6 Intensity)
- ARID3A: (tissue enriched, 3268012.9 Intensity)
- RAP2C: (tissue enhanced, 3373082.3 Intensity)
- MYO1F: (group enriched, 21216626.7 Intensity)
- RNASE3: (tissue enhanced, 64668464.3 Intensity)
- SREK1: (tissue enhanced, 26463512.7 Intensity)
- EIF2AK3: (group enriched, 2609041.7 Intensity)
- RBPMS2: (group enriched, 1001747.2 Intensity)
- FERMT3: (group enriched, 208986535.0 Intensity)
- ARID2: (group enriched, 269007.4 Intensity)
- RPAP1: (tissue enriched, 4124177.1 Intensity)
- UBXN2B: (group enriched, 1007348.4 Intensity)
- GRK2: (group enriched, 14931897.0 Intensity)
- LILRB2: (group enriched, 345636.4 Intensity)
- SH3BP1: (group enriched, 8168168.4 Intensity)
- MACIR: (group enriched, 18896.8 Intensity)
- STK10: (group enriched, 17256779.2 Intensity)
- USP20: (tissue enhanced, 985589.3 Intensity)
- CCDC117: (tissue enriched, 37543.3 Intensity)
- SEMA4D: (tissue enhanced, 8951388.3 Intensity)
- TPX2: (tissue enriched, 18668.6 Intensity)
- C14orf93: (tissue enhanced, 170117.3 Intensity)
- BGLAP (bone gamma-carboxyglutamate protein): (tissue enriched, 2017046.5 Intensity)
- CNOT8: (group enriched, 179220.5 Intensity)
- MMP8: (tissue enhanced, 24255217.1 Intensity)
- VNN2: (group enriched, 309998.4 Intensity)
- CDCA3: (tissue enriched, 7309.0 Intensity)
- RBBP7: (tissue enhanced, 34434821.9 Intensity)
- PYCARD (PYD and CARD domain containing): (tissue enriched, 96080912.1 Intensity)
- DCAF12: (tissue enriched, 8323.3 Intensity)
- RNF11: (group enriched, 1413157.4 Intensity)
- MAZ: (group enriched, 2820153.3 Intensity)
- KCMF1: (tissue enhanced, 3162128.8 Intensity)
- RNASEL: (tissue enhanced, 274557.6 Intensity)
- SIRT1: (group enriched, 108650.1 Intensity)
- SPC25: (group enriched, 2438733.3 Intensity)
- FER: (tissue enriched, 3789398.2 Intensity)
- LRIG1: (tissue enhanced, 3784926.3 Intensity)
- NHSL2: (tissue enhanced, 3306741.8 Intensity)
- KIFC1: (tissue enriched, 1979334.6 Intensity)
- POLD3: (group enriched, 121195.4 Intensity)
- TRAK2: (group enriched, 19158328.0 Intensity)
- FGR: (group enriched, 36903241.4 Intensity)
- GBP5: (group enriched, 25934777.2 Intensity)
- KIF11: (group enriched, 1222857.3 Intensity)
- SUGP1: (tissue enhanced, 604798.6 Intensity)
- RGS18: (group enriched, 1861133.0 Intensity)
- OTUD5: (tissue enriched, 737370.2 Intensity)
- ESPN: (group enriched, 8234871.5 Intensity)
- PRKCQ: (group enriched, 278979.0 Intensity)
- TUT1: (tissue enhanced, 688158.4 Intensity)
- PDCD11: (group enriched, 5012691.6 Intensity)
- BIRC5: (tissue enriched, 21611.4 Intensity)
- SLC22A4: (tissue enriched, 2431.4 Intensity)
- INO80C: (tissue enhanced, 1121537.3 Intensity)
- URGCP: (tissue enriched, 923655.4 Intensity)
- RAB27A: (tissue enriched, 460009089.7 Intensity)
- PRDM12 (PR/SET domain 12): (tissue enriched, 11261.0 Intensity)
- MLLT10: (tissue enriched, 885141.3 Intensity)
- PRDM2: (tissue enriched, 235840.3 Intensity)
- MBD1: (tissue enhanced, 4877789.2 Intensity)
- SUZ12: (group enriched, 976036.6 Intensity)
- TTC39C: (tissue enhanced, 9670.6 Intensity)
- S100A9: (tissue enriched, 10099980372.9 Intensity)
- MASTL: (tissue enriched, 3513.9 Intensity)
- TTC7A: (tissue enriched, 3241421.6 Intensity)
- ATAD2B: (tissue enriched, 38971246.4 Intensity)
- SAV1 (salvador family WW domain containing protein 1): (group enriched, 76975.0 Intensity)
- FSIP2: (tissue enhanced, 6492500.7 Intensity)
- FKBPL: (group enriched, 413559.6 Intensity)
- CFAP91: (group enriched, 2757791.8 Intensity)
- DAPP1: (group enriched, 1011597.9 Intensity)
- MZB1: (tissue enhanced, 318287216.7 Intensity)
- MAML1: (group enriched, 2308933.5 Intensity)
- FKBP1B: (group enriched, 2708293.5 Intensity)
- IGHV3-64D: (tissue enhanced, 58099939.3 Intensity)
- GRB10: (tissue enhanced, 595145.4 Intensity)
- RB1CC1: (group enriched, 1412195.5 Intensity)
- CDC34: (tissue enhanced, 9435136.4 Intensity)
- RFC2: (group enriched, 4938470.4 Intensity)
- TAL1: (tissue enriched, 744874.7 Intensity)
- STARD3NL: (group enriched, 1118090.9 Intensity)
- USF1: (tissue enriched, 245229.5 Intensity)
- PRC1: (tissue enriched, 2540760.5 Intensity)
- CENPH: (tissue enriched, 235908.9 Intensity)
- CHML: (group enriched, 3714108.5 Intensity)
- LPCAT2 (lysophosphatidylcholine acyltransferase 2): (tissue enhanced, 260076257.6 Intensity)
- AGGF1: (tissue enriched, 54167.7 Intensity)
- FAM53B: (tissue enriched, 3573378.3 Intensity)
- ITFG1: (group enriched, 20087355.3 Intensity)
- SELP (selectin P): (group enriched, 9419681.3 Intensity)
- FOXO3: (tissue enhanced, 23569.5 Intensity)
- PCNA: (tissue enhanced, 104777323.4 Intensity)
- MYLK2: (group enriched, 13578192.7 Intensity)
- NKTR: (group enriched, 1355563.4 Intensity)
- FLI1: (group enriched, 1266295.1 Intensity)
- GAREM2 (GRB2 associated regulator of MAPK1 subtype 2): (group enriched, 34123.9 Intensity)
- EDIL3: (tissue enhanced, 2444354.0 Intensity)
- SFSWAP: (tissue enriched, 2612077.5 Intensity)
- KCNS2: (tissue enriched, 56219.0 Intensity)
- CD300LF: (group enriched, 6920342.8 Intensity)
- CHPT1: (group enriched, 126329.1 Intensity)
- NIFK: (tissue enhanced, 438296.1 Intensity)
- UNK: (tissue enhanced, 4706632.6 Intensity)
- HBS1L: (tissue enhanced, 39344370.5 Intensity)
- ELOVL1: (group enriched, 28840.4 Intensity)
- STEAP3: (group enriched, 15448070.3 Intensity)
- NCOA6: (group enriched, 1267405.2 Intensity)
- MEGF10: (tissue enriched, 613857.9 Intensity)
- SERPINE1: (group enriched, 1870162.3 Intensity)
- WDR62: (tissue enriched, 7277.0 Intensity)
- ZNF787: (tissue enhanced, 1070602.6 Intensity)
- LSM8: (tissue enriched, 315195900.7 Intensity)
- PPP6R2: (tissue enhanced, 33080588.8 Intensity)
- GFOD1: (group enriched, 5789706.9 Intensity)
- MLLT1: (group enriched, 7197769.5 Intensity)
- SLC27A5: (group enriched, 59066437.5 Intensity)
- MKNK2: (group enriched, 30793.6 Intensity)
- CEACAM6: (tissue enriched, 292400836.9 Intensity)
- MAP2K3: (tissue enhanced, 17609740.7 Intensity)
- TBC1D14: (tissue enriched, 522172.4 Intensity)
- SIKE1: (group enriched, 3196536.3 Intensity)
- NAIP: (group enriched, 1431519.3 Intensity)
- GYPA: (group enriched, 333356.2 Intensity)
- FEM1A: (tissue enriched, 104463.0 Intensity)
- IRS2: (group enriched, 192332.4 Intensity)
- CYB5R4: (group enriched, 4994134.9 Intensity)
- CKS1B: (tissue enriched, 308065.9 Intensity)
- RABAC1: (group enriched, 1679825.0 Intensity)
- UBN1: (tissue enriched, 250912.7 Intensity)
- NCOA1: (group enriched, 831425.9 Intensity)
- CTSG: (tissue enriched, 957473891.6 Intensity)
- PIBF1: (tissue enriched, 12902850.9 Intensity)
- ANKRD11: (tissue enriched, 16549292.1 Intensity)
- MIER2: (tissue enriched, 3237182.8 Intensity)
- CYBA: (group enriched, 16503623.5 Intensity)
- PRKCD: (tissue enhanced, 14066011.3 Intensity)
- VCAM1: (tissue enriched, 72771298.9 Intensity)
- CENPQ: (tissue enriched, 15518.6 Intensity)
- HUS1: (tissue enhanced, 24025.9 Intensity)
- C1orf162: (group enriched, 33709.9 Intensity)
- EVI5L (ecotropic viral integration site 5 like): (group enriched, 5821995.6 Intensity)
- ZNF281: (tissue enriched, 2663088.0 Intensity)
- PHYH: (group enriched, 36775847.4 Intensity)
- RHOG: (tissue enhanced, 31887501.1 Intensity)
- NUSAP1: (tissue enriched, 3123695.6 Intensity)
- CHIT1: (group enriched, 14913776.4 Intensity)
- UBAC1: (tissue enhanced, 54556480.3 Intensity)
- IL36RN (interleukin 36 receptor antagonist): (tissue enhanced, 4492891.3 Intensity)
- GYPC: (tissue enhanced, 10795743.1 Intensity)
- CDAN1: (group enriched, 194551.4 Intensity)
- SURF1 (SURF1 cytochrome c oxidase assembly factor): (tissue enhanced, 3721532.1 Intensity)
- S100A12: (tissue enriched, 974237371.0 Intensity)
- MGA: (tissue enriched, 525998.4 Intensity)
- MED24: (tissue enhanced, 406880.9 Intensity)
- MCEMP1: (group enriched, 5770617.8 Intensity)
- IRF4: (group enriched, 2631710.6 Intensity)
- ARHGDIB: (group enriched, 742357737.9 Intensity)
- C16orf54: (tissue enriched, 10058726.8 Intensity)
- GAS7: (group enriched, 3973549.2 Intensity)
- DHX34: (group enriched, 970438.7 Intensity)
- NUP62: (tissue enhanced, 11198683.2 Intensity)
- BAG4 (BAG cochaperone 4): (tissue enhanced, 306210.8 Intensity)
- RNASEH2A: (tissue enhanced, 9191994.2 Intensity)
- LILRB5: (group enriched, 3171500.7 Intensity)
- RIOK3: (group enriched, 1863966.0 Intensity)
- SRRM1: (tissue enhanced, 21177238.3 Intensity)
- PLIN1: (group enriched, 99028564.3 Intensity)
- RC3H2: (tissue enriched, 205666.6 Intensity)
- ATP8B4: (tissue enriched, 2540620.5 Intensity)
- CBX5: (tissue enhanced, 22053803.2 Intensity)
- MOB4: (tissue enhanced, 7105405.1 Intensity)
- RPLP2: (tissue enhanced, 1519493615.3 Intensity)
- FCN1: (tissue enriched, 78373360.3 Intensity)
- PDE6C: (tissue enriched, 2215165.6 Intensity)
- BCL2L11: (tissue enriched, 1632720.3 Intensity)
- CYRIB: (group enriched, 309518625.9 Intensity)
- CHPF2: (group enriched, 1989701.0 Intensity)
- PRPF18: (tissue enhanced, 2173688.9 Intensity)
- CASS4: (group enriched, 3003158.7 Intensity)
- MIB1: (tissue enhanced, 6614773.4 Intensity)
- NOB1: (tissue enhanced, 2746668.4 Intensity)
- TDRD7: (tissue enriched, 2487769.7 Intensity)
- PRAM1: (group enriched, 1460625.7 Intensity)
- IKZF3 (IKAROS family zinc finger 3): (group enriched, 2187787.9 Intensity)
- R3HCC1L: (group enriched, 1538878.0 Intensity)
- PIGO: (tissue enhanced, 2340836.8 Intensity)
- APBB1IP: (group enriched, 11589871.7 Intensity)
- RGCC: (tissue enhanced, 9557707.4 Intensity)
- TTC5 (tetratricopeptide repeat domain 5): (tissue enriched, 7483422.2 Intensity)
- PELO (pelota mRNA surveillance and ribosome rescue factor): (group enriched, 8422296.0 Intensity)
- CLCNKA: (group enriched, 271492.4 Intensity)
- NUDT4: (tissue enhanced, 35012900.2 Intensity)
- KMT2A (lysine methyltransferase 2A): (tissue enriched, 4547068.8 Intensity)
- TCF12: (tissue enriched, 8387.8 Intensity)
- HTRA4: (group enriched, 1258962.3 Intensity)
- OXA1L: (group enriched, 5565938.3 Intensity)
- RAB9B: (group enriched, 2219136.5 Intensity)
- FEN1: (tissue enhanced, 42258937.7 Intensity)
- E2F2: (group enriched, 1577095.7 Intensity)
- PTPN6: (group enriched, 225073681.2 Intensity)
- RASGRP4: (group enriched, 2832061.9 Intensity)
- PSMF1: (tissue enhanced, 44348673.7 Intensity)
- YJU2: (group enriched, 592428.2 Intensity)
- EHBP1L1: (tissue enhanced, 72613154.5 Intensity)
- DENND1C: (group enriched, 2178697.4 Intensity)
- PCID2: (group enriched, 1842576.9 Intensity)
- FOXO4 (forkhead box O4): (tissue enriched, 14382.7 Intensity)
- TIPE2: (group enriched, 6685694.1 Intensity)
- RPS6KC1: (tissue enriched, 41738225.5 Intensity)
- SMN1 (survival of motor neuron 1, telomeric): (tissue enhanced, 6171096.4 Intensity)
- JADE2: (tissue enhanced, 16382.7 Intensity)
- CTSW: (group enriched, 2226009.3 Intensity)
- R3HDM1: (group enriched, 1143704.5 Intensity)
- SLC20A1: (tissue enriched, 2104660.1 Intensity)
- E2F3: (tissue enriched, 834104.9 Intensity)
- PRR5 (proline rich 5): (tissue enhanced, 22347.7 Intensity)
- RBM27: (group enriched, 2134710.0 Intensity)
- C11orf91: (tissue enriched, 64109.3 Intensity)
- BTAF1: (tissue enhanced, 7605545.3 Intensity)
- ZNF511: (tissue enhanced, 533838.7 Intensity)
- UFSP2: (tissue enhanced, 7938612.7 Intensity)
- KCNJ1 (potassium inwardly rectifying channel subfamily J member 1): (tissue enhanced, 314531.4 Intensity)
- PRPF38B: (tissue enhanced, 14422555.7 Intensity)
- USP3: (group enriched, 8954134.9 Intensity)
- CDYL: (group enriched, 235776.1 Intensity)
- MSH3: (group enriched, 1457563.4 Intensity)
- BRAF: (group enriched, 663710.3 Intensity)
- FBXW2: (group enriched, 1624135.2 Intensity)
- STRADB: (tissue enriched, 70348.3 Intensity)
- VIPAS39: (tissue enhanced, 9916439.1 Intensity)
- EXOSC7: (tissue enhanced, 8425583.1 Intensity)
- TOE1: (group enriched, 584575.6 Intensity)
- GINS3: (tissue enriched, 6427831.6 Intensity)
- BRD2: (tissue enhanced, 381248.0 Intensity)
- TBCE: (tissue enhanced, 15942291.6 Intensity)
- IP6K1: (tissue enhanced, 1004204.8 Intensity)
- MOB1B: (group enriched, 41543713.9 Intensity)
- TMEM245: (tissue enriched, 3829981.9 Intensity)
- LAS1L: (tissue enhanced, 3337068.2 Intensity)
- ARL11: (tissue enriched, 415686.4 Intensity)
- PAN3: (group enriched, 2014177.1 Intensity)
- CELF1: (tissue enhanced, 10202788.9 Intensity)
- CDKN2D: (tissue enriched, 24125268.3 Intensity)
- CIP2A: (group enriched, 25016605.3 Intensity)
- CEP135: (group enriched, 616675.5 Intensity)
- MIDEAS: (tissue enriched, 3702724.3 Intensity)
- PHOSPHO1: (group enriched, 192515.2 Intensity)
- ERG: (group enriched, 1661524.8 Intensity)
- MAFG: (group enriched, 73291.8 Intensity)
- STOM: (tissue enhanced, 437205296.1 Intensity)
- ATP6V1F: (group enriched, 59918030.7 Intensity)
- WDR5: (tissue enriched, 3746774.7 Intensity)
- MMP25: (tissue enriched, 6407260.2 Intensity)
- AKNA: (tissue enhanced, 4419332.2 Intensity)
- SEMA4A: (group enriched, 43491.3 Intensity)
- TRAPPC6A: (tissue enriched, 806892.2 Intensity)
- WWC3: (group enriched, 544732.3 Intensity)
- CHTF18: (tissue enriched, 104887.7 Intensity)
- ELF2: (tissue enhanced, 433427.4 Intensity)
- CLEC12A: (group enriched, 846055.8 Intensity)
- HERPUD1: (group enriched, 513487.4 Intensity)
- KIF2C: (tissue enriched, 4485274.2 Intensity)
- RGS6: (group enriched, 25474971.4 Intensity)
- SF3A3: (tissue enhanced, 68558894.6 Intensity)
- TYROBP (transmembrane immune signaling adaptor TYROBP): (tissue enhanced, 601691.3 Intensity)
- NPL: (group enriched, 6202745.0 Intensity)
- ERCC1: (tissue enhanced, 302196.9 Intensity)
- TRMT61A: (tissue enhanced, 6306698.6 Intensity)
- TREML1 (triggering receptor expressed on myeloid cells like 1): (group enriched, 8235596.6 Intensity)
- NCAPD3: (group enriched, 9802.8 Intensity)
- H2BC21: (group enriched, 112395337.7 Intensity)
- OTOA: (tissue enriched, 1074484.9 Intensity)
- CENPX: (tissue enriched, 190924.4 Intensity)
- MCM5: (tissue enhanced, 257242968.5 Intensity)
- TGS1: (group enriched, 134551.9 Intensity)
- EI24: (group enriched, 2722683.3 Intensity)
- STAT2: (tissue enhanced, 37431576.5 Intensity)
- HAUS7: (group enriched, 18918.1 Intensity)
- EFL1: (tissue enhanced, 4708674.3 Intensity)
- GDAP2: (tissue enriched, 6146975.9 Intensity)
- ELANE: (tissue enriched, 303242536.0 Intensity)
- PLEKHS1: (group enriched, 3895.0 Intensity)
- UROS: (tissue enriched, 32734823.9 Intensity)
- SMDT1: (tissue enhanced, 19115.2 Intensity)
- PCBP3: (group enriched, 15547.7 Intensity)
- PCK1 (phosphoenolpyruvate carboxykinase 1): (group enriched, 240076469.1 Intensity)
- CENPS (centromere protein S): (tissue enriched, 202296.8 Intensity)
- UBE2C (ubiquitin conjugating enzyme E2 C): (group enriched, 290764.0 Intensity)
- PSTPIP1: (tissue enhanced, 11927211.8 Intensity)
- TAOK3: (tissue enhanced, 11030504.8 Intensity)
- ECD: (group enriched, 35482.5 Intensity)
- GPX8: (group enriched, 1029573.3 Intensity)
- RNF138: (tissue enriched, 147153.0 Intensity)
- RANBP3L (RAN binding protein 3 like): (tissue enriched, 298030.2 Intensity)
- DGCR8: (tissue enriched, 171411.0 Intensity)
- FTL: (tissue enhanced, 904391452.8 Intensity)
- FRG1: (tissue enhanced, 7451786.4 Intensity)
- DHCR7: (tissue enhanced, 16691197.4 Intensity)
- SLC40A1: (group enriched, 712258.0 Intensity)
- RPRD2: (tissue enhanced, 11400322.7 Intensity)
- ACAP1: (group enriched, 7411805.2 Intensity)
- ITGB2: (tissue enhanced, 275267948.5 Intensity)
- PCIF1: (tissue enhanced, 13105374.6 Intensity)
- BTK: (group enriched, 12712980.4 Intensity)
- PBK: (tissue enriched, 728594.3 Intensity)
- SP2: (tissue enriched, 226734.2 Intensity)
- CEP95: (group enriched, 266425.2 Intensity)
- PIK3R6: (group enriched, 541571.1 Intensity)
- OFD1: (group enriched, 5335069.1 Intensity)
- TFDP1: (tissue enriched, 566422.4 Intensity)
- SLC9A9: (group enriched, 3509124.6 Intensity)
- F8A3: (tissue enhanced, 1843272.2 Intensity)
- USP12: (group enriched, 435677.3 Intensity)
- HECA: (tissue enhanced, 1406712.5 Intensity)
- PARVG: (group enriched, 2546210.4 Intensity)
- GPRIN3: (tissue enhanced, 120300645.3 Intensity)
- CCDC88C: (tissue enhanced, 4329937.9 Intensity)
- TACC3: (group enriched, 141808.2 Intensity)
- ASAP1: (group enriched, 78794109.8 Intensity)
- HAUS6: (group enriched, 1770683.9 Intensity)
- FCAR: (group enriched, 416855910.0 Intensity)
- BUB1B: (tissue enriched, 199875.3 Intensity)
- FOXJ3: (group enriched, 5045.1 Intensity)
- MICU1: (tissue enhanced, 5223589.0 Intensity)
- LEO1 (LEO1 component of Paf1/RNA polymerase II complex): (tissue enhanced, 5898167.6 Intensity)
- F2RL3: (tissue enriched, 102672.2 Intensity)
- FES: (tissue enhanced, 10807150.5 Intensity)
- MEAF6: (tissue enhanced, 5092227.6 Intensity)
- VSIG4: (tissue enhanced, 1783586.8 Intensity)
- RAC2: (group enriched, 48502711.0 Intensity)
- MCM7: (tissue enriched, 101049163.0 Intensity)
- GTPBP2: (group enriched, 2004470.7 Intensity)
- RCOR1: (group enriched, 3312624.3 Intensity)
- UROD: (tissue enhanced, 29404907.7 Intensity)
- NCF1: (group enriched, 4552243.4 Intensity)
- RPS17: (tissue enhanced, 38321034.8 Intensity)
- GPR137B: (group enriched, 21272.6 Intensity)
- ANKLE1: (tissue enriched, 1804884.5 Intensity)
- CCR1: (group enriched, 74542.2 Intensity)
- SLC25A37: (tissue enriched, 6426870.4 Intensity)
- AP5B1: (group enriched, 419275.1 Intensity)
- ANKRD40: (group enriched, 1220802.1 Intensity)
- LILRB4: (tissue enriched, 11651598.3 Intensity)
- TYMS: (tissue enriched, 36034.9 Intensity)
- LCP2: (group enriched, 8361911.6 Intensity)
- SHQ1: (tissue enriched, 4403.3 Intensity)
- LTV1: (group enriched, 5102940.4 Intensity)
- ANP32E: (tissue enriched, 190535346.4 Intensity)
- RALBP1: (tissue enhanced, 17023267.7 Intensity)
- MPP1: (tissue enhanced, 99511560.4 Intensity)
- ABCA7: (group enriched, 406913.8 Intensity)
- SIGLEC9: (tissue enriched, 499085.1 Intensity)
- GMFG: (group enriched, 446319563.6 Intensity)
- RRP1: (group enriched, 23155074.6 Intensity)
- BLOC1S4: (tissue enhanced, 2776135.6 Intensity)
- LY6G6F: (group enriched, 1550285.8 Intensity)
- CRLF3: (group enriched, 55471858.1 Intensity)
- HLTF: (group enriched, 176301.4 Intensity)
- IL9 (interleukin 9): (tissue enhanced, 49021.7 Intensity)
- NSMCE2: (tissue enhanced, 3910491.4 Intensity)
- NCAPH2: (tissue enriched, 4159300.2 Intensity)
- WASHC2C: (tissue enriched, 2916820.1 Intensity)
- DOK1: (group enriched, 1121941.3 Intensity)
- SMARCAD1: (group enriched, 486699.1 Intensity)
- TDP2: (tissue enhanced, 3202751.5 Intensity)
- LYST: (tissue enriched, 29920608.3 Intensity)
- DENND2C: (tissue enriched, 18375.7 Intensity)
- TFRC: (tissue enriched, 260198939.3 Intensity)
- VAV3: (tissue enhanced, 3943255.6 Intensity)
- SRSF11: (tissue enhanced, 71631344.8 Intensity)
- XRCC4: (tissue enriched, 5149190.8 Intensity)
- NUF2: (tissue enriched, 72715.1 Intensity)
- FOXRED2 (FAD dependent oxidoreductase domain containing 2): (group enriched, 362497.3 Intensity)
- SBNO1 (strawberry notch homolog 1): (group enriched, 2476403.0 Intensity)
- TRIP13 (thyroid hormone receptor interactor 13): (group enriched, 822736.6 Intensity)
- MEN1: (group enriched, 2469913.2 Intensity)
- GABPB2: (tissue enriched, 305267.1 Intensity)
- TNFRSF10C: (tissue enriched, 440585.9 Intensity)
- CMPK2: (tissue enhanced, 9324302.0 Intensity)
- POMP: (group enriched, 2454636.9 Intensity)
- EXOSC1: (group enriched, 674122.7 Intensity)
- NBR1 (NBR1 autophagy cargo receptor): (tissue enriched, 2604967.4 Intensity)
- KHNYN: (tissue enhanced, 124935.3 Intensity)
- RRM2: (group enriched, 3666441.8 Intensity)
- RELB: (group enriched, 796800.6 Intensity)
- AHCTF1: (group enriched, 3495817.0 Intensity)
- PIK3R3 (phosphoinositide-3-kinase regulatory subunit 3): (tissue enriched, 35156.8 Intensity)
- CDKN2A: (tissue enriched, 1011061.0 Intensity)
- UBA7: (tissue enhanced, 10425655.2 Intensity)
- SLC15A3: (tissue enriched, 179394.8 Intensity)
- EHMT2: (tissue enhanced, 3138976.9 Intensity)
- SERPINI1: (tissue enhanced, 10586850.5 Intensity)
- TMPO: (tissue enhanced, 44611599.1 Intensity)
- IPO7: (tissue enhanced, 205408900.7 Intensity)
- UTP3 (UTP3 small subunit processome component): (group enriched, 97719.1 Intensity)
- MTG1: (tissue enriched, 193431.8 Intensity)
- BIRC2: (group enriched, 1007252.7 Intensity)
- BRD7: (tissue enhanced, 268733.6 Intensity)
- NCAPG: (tissue enriched, 2379940.5 Intensity)
- LILRA1: (group enriched, 1973887.8 Intensity)
- CKAP2 (cytoskeleton associated protein 2): (tissue enriched, 7179.2 Intensity)
- E2F4: (tissue enhanced, 1519075.5 Intensity)
- LST1: (group enriched, 376146.8 Intensity)
- TRPC6: (group enriched, 97940.3 Intensity)
- SPOUT1 (SPOUT domain containing methyltransferase 1): (group enriched, 665541.1 Intensity)
- RAP2B: (group enriched, 21175122.0 Intensity)
- TRMT6: (tissue enriched, 29195374.3 Intensity)
- INTS12: (tissue enriched, 1761820.2 Intensity)
- POM121C: (tissue enriched, 680739.0 Intensity)
- GP9: (group enriched, 5492127.4 Intensity)
- CCL5: (group enriched, 96590.8 Intensity)
- KLF1: (tissue enriched, 930890.2 Intensity)
- TXNDC11: (tissue enriched, 7981048.0 Intensity)
- MRM1: (tissue enhanced, 115791.2 Intensity)
- ACD: (group enriched, 6300062.7 Intensity)
- CNTRL: (tissue enhanced, 6317308.7 Intensity)
- GREB1L: (group enriched, 324419.9 Intensity)
- LIG1: (tissue enhanced, 8932058.3 Intensity)
- UTP4 (UTP4 small subunit processome component): (group enriched, 1991195.7 Intensity)

Gene class: Elevated expression in bone marrow (tissue (protein))
